# 18288381-Table1

Organism: Homo sapiens
Source: Enrichr library GeneSigDB
Set type: gene signatures transcribed from tables of published papers
Resource: https://pubmed.ncbi.nlm.nih.gov/22110038/

Genes (9):
CPVL IGKC JCHAIN LTBP2 MYH11 PLPP3 RARRES1 SYNPO2 TAGLN

Study: PMID:18288381
